GO term: delta(3,5)-delta(2,4)-dienoyl-CoA isomerase activity
Species: Saccharomyces cerevisiae S288C
Database: Gene Ontology annotations
Description: Catalysis of the reaction: a (3E,5Z)-dienoyl-CoA = a (2E,4E)-(5,6-saturated)-dienoyl-CoA.
Identifier: GO:0051750
Synonyms: delta(3,5),delta(2,4)-dienoyl-coenzyme A isomerase activity; delta3,5-delta2,4-dienoyl-CoA isomerase activity
Parent terms: is a intramolecular oxidoreductase activity, transposing C=C bonds
Aspect: molecular function
Evidence codes: EXP inferred from experiment; IEA electronic annotation

Genes annotated directly (1):
- DCI1 (putative dodecenoyl-CoA isomerase DCI1): enables, EXP PMID:10455114; IEA
